Set: MP:0000705 athymia
Species: Mus musculus
Database: Enrichr library MGI Mammalian Phenotype 2017
Set type: genes associated with a phenotype

Genes (10):
Vegfa, Chrd, Eya1, Six1, Mmp15, Pax9, Tbx1, Kat6a, Aldh1a2, Hoxa3
